mucopolysaccharidosis type IIIB
Homo sapiens, Alliance of Genome Resources disease annotations

A mucopolysaccharidosis III characterized by neurodegeneration, behavioral problems, mild skeletal changes, and shortened life span that has material basis in homozygous or compound heterozygous mutation in NAGLU on chromosome 17q21.2.

Identifier: DOID:0111394
Synonyms: MPS 3 B; MPS3B; MPS III B; MPS IIIB; MPSIIIB; MPS IIIB - Sanfilippo syndrome B
Parent terms: is a autosomal recessive disease; is a mucopolysaccharidosis III
Evidence codes: IAGP association of genotype and phenotype; IEA electronic annotation

Associated genes (1):
- NAGLU (N-acetyl-alpha-glucosaminidase): implicated via orthology, IEA based on Naglu (Dme) | implicated, IAGP
